GO term: postsynaptic density protein 95 clustering
Species: Mus musculus
Database: Gene Ontology annotations
Description: The clustering process in which postsynaptic density protein 95 (PSD-95) molecules are localized to distinct domains in the cell membrane. PSD-95 is mostly located in the post synaptic density of neurons, and is involved in anchoring synaptic proteins.
Identifier: GO:0097119
Synonyms: Dlg4 clustering; post-synaptic density protein 95 clustering; PSD-95 clustering
Parent terms: is a protein localization to membrane; part of postsynaptic membrane organization; part of postsynaptic density organization
Aspect: biological process
Evidence codes: IBA biological aspect of ancestor; IDA direct assay; IEA electronic annotation; IMP mutant phenotype; ISO sequence orthology

Genes annotated directly (7):
- Nlgn2 (neuroligin 2): involved in, IDA PMID:15620359
- Cit (citron): involved in, ISO
- Lrrc4 (leucine rich repeat containing 4): acts upstream of or within, IDA PMID:16980967 | involved in, IBA
- Nlgn1 (neuroligin 1): involved in, IDA PMID:12796785; IDA PMID:15620359; IDA PMID:20869594; ISO
- Nrxn2 (neurexin II): involved in, IDA PMID:21424692; IEA
- Reln (reelin): involved in, IMP PMID:21664258; IMP (occurs in hippocampal neuron) PMID:21664258
- Nrxn1 (neurexin I): involved in, IDA PMID:21424692; IDA PMID:15620359; IEA
